FGL1 (Homo sapiens): relations recorded in curated interaction databases

FGL1 interacts with AARS2 (IntAct/BioGRID) [PMID 26186194, 28514442, 33961781]; AFDN (IntAct/BioGRID) [PMID 26186194, 28514442, 33961781]; ALDH5A1 (IntAct/BioGRID) [PMID 26186194, 28514442, 33961781]; AMMECR1L (IntAct/BioGRID) [PMID 26186194, 28514442, 33961781]; ANKLE2 (IntAct/BioGRID) [PMID 26186194, 28514442]; ARB2A (IntAct/BioGRID) [PMID 26186194, 28514442, 33961781]; ARHGEF2 (IntAct/BioGRID) [PMID 26186194, 28514442, 33961781]; ATXN2 (IntAct/BioGRID) [PMID 26186194, 28514442]; BCL2L11 (BioGRID) [PMID 21988832]; BORCS5 (IntAct/BioGRID) [PMID 26186194, 28514442]; BORCS6 (IntAct/BioGRID) [PMID 26186194, 28514442, 33961781]; C1orf198 (IntAct/BioGRID) [PMID 26186194, 28514442, 33961781]; CENPC (IntAct/BioGRID) [PMID 26186194, 28514442, 33961781]; CMAS (IntAct/BioGRID) [PMID 26186194, 28514442, 33961781]; COL14A1 (IntAct/BioGRID) [PMID 26186194, 28514442, 33961781]; COL4A2 (IntAct/BioGRID) [PMID 26186194, 28514442]; CPEB3 (BioGRID) [PMID 22711986]; CWF19L2 (IntAct/BioGRID) [PMID 26186194, 28514442, 33961781]; DCAF16 (IntAct/BioGRID) [PMID 26186194, 28514442, 33961781]; DDB2 (IntAct/BioGRID) [PMID 26186194, 28514442, 33961781]; DNM1L (IntAct/BioGRID) [PMID 26186194, 28514442, 33961781]; DPYSL5 (BioGRID) [PMID 26186194]; EPPK1 (IntAct/BioGRID) [PMID 26186194, 28514442, 33961781]; EPS8 (IntAct/BioGRID) [PMID 28514442, 33961781]; ERCC3 (IntAct/BioGRID) [PMID 26186194, 28514442, 33961781].
FGL1 interacts with ETHE1 (IntAct/BioGRID) [PMID 26186194, 28514442, 33961781]; FBXO38 (IntAct/BioGRID) [PMID 26186194, 28514442, 33961781]; GLP1R (BioGRID) [PMID 28597972]; GOLM1 (IntAct/BioGRID) [PMID 26186194, 28514442, 33961781]; GTF2H1 (IntAct/BioGRID) [PMID 26186194, 28514442, 33961781]; GTF2H2 (IntAct/BioGRID) [PMID 26186194, 28514442, 33961781]; GTF2H3 (BioGRID) [PMID 26186194]; HAL (BioGRID) [PMID 33961781]; LAG3 (IntAct) [PMID 30580966]; LCMT2 (IntAct/BioGRID) [PMID 26186194, 28514442, 33961781]; LONP1 (BioGRID) [PMID 33961781]; LSG1 (IntAct/BioGRID) [PMID 26186194, 28514442, 33961781]; MAP1S (IntAct/BioGRID) [PMID 26186194, 28514442, 33961781]; MAPRE2 (IntAct/BioGRID) [PMID 26186194, 28514442, 33961781]; MMADHC (IntAct/BioGRID) [PMID 26186194, 28514442]; NAA35 (IntAct/BioGRID) [PMID 26186194, 28514442, 33961781]; NAXD (IntAct/BioGRID) [PMID 26186194, 28514442, 33961781]; NDUFS6 (IntAct/BioGRID) [PMID 26186194, 28514442, 33961781]; NIPSNAP3A (IntAct/BioGRID) [PMID 26186194, 28514442, 33961781]; NSUN2 (IntAct/BioGRID) [PMID 26186194, 28514442, 33961781]; NUCB1 (IntAct/BioGRID) [PMID 26186194, 28514442, 33961781]; OGFOD1 (IntAct/BioGRID) [PMID 26186194, 28514442, 33961781]; PLAT (IntAct/BioGRID) [PMID 26186194, 28514442, 33961781]; PLEKHA7 (IntAct/BioGRID) [PMID 26186194, 28514442, 33961781]; PPIL2 (IntAct/BioGRID) [PMID 26186194, 28514442, 33961781].
FGL1 interacts with PPP1R1A (IntAct/BioGRID) [PMID 26186194, 28514442, 33961781]; PRR12 (BioGRID) [PMID 33961781]; PTGR3 (IntAct/BioGRID) [PMID 26186194, 28514442, 33961781]; PTPN23 (IntAct/BioGRID) [PMID 26186194, 28514442, 33961781]; PXDN (IntAct/BioGRID) [PMID 26186194, 28514442, 33961781]; RAVER1 (IntAct/BioGRID) [PMID 26186194, 28514442, 33961781]; RBM6 (IntAct/BioGRID) [PMID 26186194, 28514442, 33961781]; RIPK1 (BioGRID) [PMID 26186194, 33961781]; SLTM (IntAct/BioGRID) [PMID 26186194, 28514442, 33961781]; SORL1 (BioGRID) [PMID 26186194]; SPATS2L (IntAct/BioGRID) [PMID 26186194, 28514442, 33961781]; TBC1D10A (IntAct/BioGRID) [PMID 26186194, 28514442, 33961781]; TCF25 (IntAct/BioGRID) [PMID 26186194, 28514442, 33961781]; TEDC2 (IntAct/BioGRID) [PMID 26186194, 28514442, 33961781]; TFIP11 (BioGRID) [PMID 26186194]; TGM1 (BioGRID) [PMID 33961781]; TLE1 (BioGRID) [PMID 26186194]; TLE3 (BioGRID) [PMID 26186194]; TP53 (BioGRID) [PMID 22711986]; TRIM54 (IntAct) [PMID 31391242]; TRIP6 (IntAct/BioGRID) [PMID 26186194, 28514442, 33961781]; TSR3 (IntAct/BioGRID) [PMID 26186194, 28514442, 33961781]; TUBD1 (IntAct/BioGRID) [PMID 26186194, 28514442, 33961781]; TUBE1 (IntAct/BioGRID) [PMID 26186194, 28514442, 33961781]; TUT1 (IntAct/BioGRID) [PMID 26186194, 28514442, 33961781].
FGL1 interacts with UBA5 (IntAct/BioGRID) [PMID 26186194, 28514442, 33961781]; UBR1 (IntAct/BioGRID) [PMID 26186194, 28514442, 33961781]; VKORC1 (BioGRID) [PMID 21103663]; ZRANB1 (BioGRID) [PMID 35944360].